# establishment or maintenance of cell polarity

Organism: Dictyostelium discoideum
Source: Gene Ontology annotations
Aspect: biological process
Evidence codes: IBA biological aspect of ancestor; IEA electronic annotation; IGI genetic interaction; IMP mutant phenotype; TAS traceable author statement

Any cellular process that results in the specification, formation or maintenance of anisotropic intracellular organization or cell growth patterns.

Genes annotated directly (18):
- abpE-1 (actin binding protein E): acts upstream of or within, IGI with pakB PMID:23699396
- abpE-2 (actin binding protein E): acts upstream of or within, IGI with pakB PMID:23699396
- cap (cyclase associated protein): acts upstream of or within, IGI with acaA PMID:22239817
- DDB_G0284337 (hypothetical protein): acts upstream of or within, IMP PMID:26130809
- dymA (dynamin like protein): involved in, IMP PMID:9880338
- gbpC (DEP domain-containing protein): involved in, IMP PMID:15827084
- gbpD (RasGEF domain-containing protein): acts upstream of or within, IMP PMID:15827084
- lrrA (leucine-rich repeat-containing protein): acts upstream of or within, IMP PMID:16051212
- nhe1 (Na-H exchanger): acts upstream of or within, IMP (part of asexual reproduction) PMID:40462516
- pakA (PAKA subfamily protein kinase): acts upstream of or within, TAS PMID:15473840
- pakB (PAKA subfamily protein kinase): acts upstream of or within, IGI with UniProtKB:Q557J6 PMID:23699396 | involved in, IEA
- pakC (PAKA subfamily protein kinase): acts upstream of or within, IMP PMID:15483055 | involved in, IEA
- phdA (PH domain-containing protein): acts upstream of or within, IMP PMID:11352940
- pkbA (AKT family protein kinase): acts upstream of or within, TAS PMID:15473840
- rapgap1 (RapGAP/RanGAP domain-containing protein): acts upstream of or within, IMP PMID:18039932
- rasC (Ras GTPase): acts upstream of or within, IMP PMID:15878331
- sahA (AdoHyc hydrolase): acts upstream of or within, IMP PMID:17172447
- sodC (superoxide dismutase): acts upstream of or within, IMP PMID:18768936

Genes annotated directly: involved in, IBA (24):
- DDB_G0275305 (hypothetical protein)
- racH (Rho GTPase)
- rac1B (Rho GTPase)
- racO (Rho GTPase)
- racE (Rho GTPase)
- racA (Rho GTPase)
- racD (Rho GTPase)
- racI (Rho GTPase)
- racL (Rho GTPase)
- rac1A (Rho GTPase)
- racQ (Rho GTPase)
- gemA (Ras-related GTPase)
- ndrB (NDR family protein kinase)
- racJ (Rho GTPase)
- rac1C (Rho GTPase)
- racM (Rho GTPase)
- racN (Rho GTPase)
- racF1 (Rho GTPase)
- racP (Rho GTPase)
- racC (Rho GTPase)
- racG (Rho GTPase)
- DDB_G0267496 (hypothetical protein)
- racF2 (Rho GTPase)
- racB (Rho GTPase)

Further genes annotated to more specific terms (27):
aarA arrF arrH arrJ arrK DAip1 DDB_G0270640 DDB_G0276805 DDB_G0293498 icmA-1 icmA-2 limD1 lis1 mip1-1 mip1-2 mtaA myoF myoG nudE piaA pikA pikB pkaC pten tsuA
vinA wasA

Identifier: GO:0007163
Parent terms: is a cellular process
Child terms with annotated genes: establishment of cell polarity (22); maintenance of cell polarity (4); establishment or maintenance of cytoskeleton polarity (3); establishment or maintenance of bipolar cell polarity (2); establishment or maintenance of cell polarity regulating cell shape (1)
